Organism: Escherichia coli K-12
Source: Gene Ontology annotations
Aspect: molecular function
Evidence codes: IBA biological aspect of ancestor; IDA direct assay; IEA electronic annotation

Genes annotated directly (7):
- slt: enables, IDA PMID:23421439
- mltB: enables, IDA PMID:23421439
- mltD: enables, IDA PMID:23421439; IBA
- rlpA (rare lipoprotein RlpA): enables, IEA
- mltC: enables, IDA PMID:23421439
- emtA: enables, IDA PMID:23421439; IDA PMID:9642199; IEA
- mltG (endolytic murein transglycosylase): enables, IDA PMID:26507882; IEA

GO term: lytic endotransglycosylase activity
Catalysis of the endolytic cleavage of the (1->4)-beta-glycosidic linkage between N-acetylmuramic acid (MurNAc) and N-acetylglucosamine (GlcNAc) residues in peptidoglycan with concomitant formation of a 1,6-anhydrobond in the MurNAc residue.
Identifier: GO:0008932
Parent terms: is a peptidoglycan lytic transglycosylase activity
